Gene set: NON-SMALL CELL LUNG CANCER
Species: Homo sapiens
Database: Enrichr library GWAS Catalog 2025
Set type: genes mapped to variants associated with a trait
Resource: https://www.ebi.ac.uk/gwas

Genes (31):
- TERT (telomerase reverse transcriptase)
- MYNN (myoneurin)
- MIER2 (MIER family member 2)
- DCBLD1 (discoidin, CUB and LCCL domain containing 1)
- NAPG (NSF attachment protein gamma)
- CPS1 (carbamoyl-phosphate synthase 1)
- CDH8 (cadherin 8)
- PIEZO2 (piezo type mechanosensitive ion channel component 2)
- LIPC (lipase C, hepatic type)
- NALCN (sodium leak channel, non-selective)
- ANKS1A (ankyrin repeat and sterile alpha motif domain containing 1A)
- CYP2A6 (cytochrome P450 family 2 subfamily A member 6)
- VTI1A (vesicle transport through interaction with t-SNAREs 1A)
- BPTF (bromodomain PHD finger transcription factor)
- CDKN2A (cyclin dependent kinase inhibitor 2A)
- ADGRF3 (adhesion G protein-coupled receptor F3)
- SLC35D2 (solute carrier family 35 member D2)
- MPZL3 (myelin protein zero like 3)
- SAXO1 (stabilizer of axonemal microtubules 1)
- APCDD1 (APC down-regulated 1)
- BAZ1A (bromodomain adjacent to zinc finger domain 1A)
- DLST (dihydrolipoamide S-succinyltransferase)
- CHRNA5 (cholinergic receptor nicotinic alpha 5 subunit)
- HLA-C (major histocompatibility complex, class I, C)
- THSD7B (thrombospondin type 1 domain containing 7B)
- NRG1 (neuregulin 1)
- FOXP4 (forkhead box P4)
- NCOA2 (nuclear receptor coactivator 2)
- TP63 (tumor protein p63)
- CASP8 (caspase 8)
- XXYLT1 (xyloside xylosyltransferase 1)
